Organism: Drosophila melanogaster
Source: Alliance of Genome Resources curated wild-type expression

Genes expressed here (1):
- tey (teyrha-meyrha): (adult stage, in situ reporter) PMID:22982669

Structure: adult longitudinal muscle cell
Muscle cell of a longitudinal muscle of the adult. These muscles surrounds the intestinal tract and ducts of the reproductive system, together with a layer of circular muscle.
Identifier: FBbt:00003526
Parent terms: is a adult visceral muscle cell
